# guanyl-nucleotide exchange factor complex

Organism: Xenopus tropicalis
Source: Gene Ontology annotations
Aspect: cellular component
Evidence codes: IBA biological aspect of ancestor

A protein complex that stimulates the exchange of guanyl nucleotides associated with a GTPase.

Genes annotated directly (3):
- elmo1 (engulfment and cell motility 1): part of, IBA
- kndc1 (kinase non-catalytic C-lobe domain (KIND) containing 1): part of, IBA
- smcr8 (Smith-Magenis syndrome chromosome region, candidate 8): part of, IBA

Further genes annotated to more specific terms (16):
ccz1b eif2b1 eif2b2 eif2b3 eif2b4 eif2b5 lamtor1 lamtor2 lamtor3l lamtor4 lamtor5 LOC100485203 mon1a rgp1 ric1 rmc1

Identifier: GO:0032045
Parent terms: is a intracellular protein-containing complex
Child terms with annotated genes: eukaryotic translation initiation factor 2B complex (5); Ric1-Rgp1 guanyl-nucleotide exchange factor complex (2); Mon1-Ccz1 complex (4); Ragulator complex (5)
